regulation of glial cell apoptotic process
Homo sapiens, Harmonizome dataset GO Biological Process Annotations 2015

Any process that modulates the frequency, rate, or extent of glial cell apoptotic process. (Gene Ontology, GO_0034350)

Link: http://amigo.geneontology.org/amigo/term/GO:0034350
Set type: biological process

Genes (7):
- CCL2 (C-C motif chemokine ligand 2)
- GAS6 (growth arrest specific 6)
- PRKCA (protein kinase C alpha)
- PRKCD (protein kinase C delta)
- PRKCH (protein kinase C eta)
- PRKCI (protein kinase C iota)
- TRAF2 (TNF receptor associated factor 2)
